Elevated circulating isovalerylcarnitine concentration
Homo sapiens, Human Phenotype Ontology gene annotations

Concentration of O-isovalerylcarnitine in the blood circulation above the upper limit of normal.

Identifier: HP:0033447
Synonyms: Elevated circulating O-isovalerylcarnitine concentration
Parent terms: is a Elevated circulating C5 acylcarnitine concentration

Genes with this phenotype in their diseases (1):
- IVD (isovaleryl-CoA dehydrogenase): Isovaleric acidemia (ORPHA:33, frequent)
